# U6 snRNA binding

Organism: Saccharomyces cerevisiae S288C
Source: Gene Ontology annotations
Aspect: molecular function
Evidence codes: IBA biological aspect of ancestor; IDA direct assay; IEA electronic annotation; IMP mutant phenotype

Binding to a U6 small nuclear RNA (U6 snRNA).

Genes annotated directly (11):
- PRP24 (U6 snRNP complex subunit PRP24): enables, IDA (has input SNR6) PMID:17320109; IDA PMID:20181740; IDA (has input SNR6) PMID:24837192; IDA PMID:28887445
- LHP1 (tRNA maturation protein LHP1): enables, IDA PMID:28887445
- LSM4 (U6 snRNA complex subunit LSM4): enables, IDA PMID:10369684; IMP PMID:10369684; IBA
- MEX67 (Mex67p): enables, IDA PMID:31189105
- ECM2 (Pre-mRNA-splicing factor ECM2): enables, IDA PMID:33547186; IBA
- PRP8 (U4/U6-U5 snRNP complex subunit PRP8): enables, IDA PMID:23393194; IEA
- CRM1 (exportin CRM1): enables, IDA PMID:31189105
- SNR14 (ncRNA): enables, IEA
- SPT5 (transcription elongation factor SPT5): enables, IDA PMID:31289129
- PRP4 (U4/U6-U5 snRNP complex subunit PRP4): enables, IBA
- CWC2 (active spliceosome conformation promoter CWC2): enables, IDA PMID:19435883; IDA PMID:22246180; IBA

Identifier: GO:0017070
Parent terms: is a snRNA binding
